Disease: Hemolytic disorder
Species: Homo sapiens
Database: DisGeNET, all sources
UMLS: C1263988
Class: Disease or Syndrome

Score below 0.1, mostly text-mined (15):
- RHD (Rh blood group D antigen)
- G6PD (glucose-6-phosphate dehydrogenase)
- ABO (ABO, alpha 1-3-N-acetylgalactosaminyltransferase and alpha 1-3-galactosyltransferase)
- COL4A1 (collagen type IV alpha 1 chain)
- FLNA (filamin A)
- GPI (glucose-6-phosphate isomerase)
- GYPA (glycophorin A (MNS blood group))
- GYPB (glycophorin B (MNS blood group))
- GYPE (glycophorin E (MNS blood group))
- HBA1 (hemoglobin subunit alpha 1)
- HBA2 (hemoglobin subunit alpha 2)
- HP (haptoglobin)
- PIGA (phosphatidylinositol glycan anchor biosynthesis class A)
- SLC6A3 (solute carrier family 6 member 3)
- SMIM1 (small integral membrane protein 1 (Vel blood group))
